Organism: Rattus norvegicus
Source: Gene Ontology annotations
Aspect: molecular function
Evidence codes: IEA electronic annotation

Genes annotated directly (1):
- Mgme1 (mitochondrial genome maintenance exonuclease 1): enables, IEA

Further genes annotated to more specific terms (8):
- Exd2 (exonuclease 3'-5' domain containing 2)
- Exo1 (exonuclease 1)
- Exo5 (exonuclease 5)
- Isg20 (interferon stimulated exonuclease gene 20)
- Meiob (meiosis specific with OB-fold)
- Pole (DNA polymerase epsilon, catalytic subunit)
- Polg (DNA polymerase gamma, catalytic subunit)
- Tatdn3 (TatD DNase domain containing 3)

GO term: single-stranded DNA exodeoxyribonuclease activity
Catalysis of the sequential cleavage of mononucleotides from a free 5' or 3' terminus of a single-stranded DNA molecule.
Identifier: GO:0008297
Parent terms: is a DNA exonuclease activity, producing 5'-phosphomonoesters
Child terms with annotated genes: single-stranded DNA 3'-5' DNA exonuclease activity (6); single-stranded DNA 5'-3' DNA exonuclease activity (3)
